Organism: Homo sapiens
Source: Enrichr library Virus-Host PPI P-HIPSTer 2020
Set type: human proteins that interact, or are predicted to interact, with a virus or viral protein
Resource: http://phipster.org/

Genes (40):
EZR, TRIM28, PFAS, TP53, STAT3, APP, BRCA1, ELAVL1, RAD23B, LILRB1, SFN, GSK3B, UBC, CSNK2A1, TRIB3, CTNNB1, RBL2, FN1, VCAM1, MSN, ATM, ESR1, SRC, BAG3, YWHAG,
YWHAH, RBL1, YWHAQ, RB1, YWHAB, YWHAE, SQSTM1, GRB2, CDK2, SIRT1, VCP, CD8A, TARS1, YWHAZ, STAT1

Gene list: Human betaherpesvirus 6 U53, protease /assembly protein (gene: U53)
